# Central Nervous System Vascular Malformations

Organism: Mus musculus
Source: Rat Genome Database disease ontology annotations
Evidence codes: IAGP association of genotype and phenotype; ISO sequence orthology

Congenital, inherited, or acquired abnormalities involving ARTERIES; VEINS; or venous sinuses in the BRAIN; SPINAL CORD; and MENINGES.

Genes annotated directly (3):
- Ccm2 (cerebral cavernous malformation 2): susceptibility, ISO PMID:17160895
- Col4a1 (collagen, type IV, alpha 1): IAGP PMID:16598045
- Kras (Kras proto-oncogene, GTPase): ISO from ClinVar PMID:18669174

Further genes annotated to more specific terms (33):
Pten, Sars1, Eng, Flt1, Pik3ca, Pon1, Cand2, Braf, Ptgis, Ace, Map3k3, Map4k4, Kat6a, Nlrp3, Vegfa, Gna14, Notch4, Egfr, Zfyve16, Acvrl1, Lemd3, Il6, Il17rd, Gli2, Fgb,
Krit1, Notch3, Pitpnm3, Aloxe3, Kdr, Prex2, Pdcd10, Cdh2

Identifier: DOID:9003443
Synonyms: Brain Capillary Telangiectasia; Brain Vascular Malformation; Central Nervous System Congenital Vascular Malformations; Central Nervous System Vascular Anomalies; Congenital Vascular Malformations, Central Nevous System; Congenital Vascular Malformations, Nervous System
Parent terms: is a Vascular Malformations; is a Nervous System Malformations
Child terms with annotated genes: cerebral cavernous malformation (14); arteriovenous malformations of the brain (22); Hyperkeratotic Cutaneous Capillary-Venous Malformations Associated with Cerebral Capillary Malformations (1); Central Nervous System Venous Angioma (3); Cavernous Malformations of CNS and Retina (1)
